Organism: Xenopus laevis
Source: Alliance of Genome Resources disease annotations
Evidence codes: IEA electronic annotation

Associated genes (2):
- rasgrp2.L (RAS guanyl releasing protein 2 (calcium and DAG-regulated) L homeolog): implicated via orthology, IEA based on RASGRP2 (Hsa)
- rasgrp2.S (RAS guanyl releasing protein 2 (calcium and DAG-regulated) S homeolog): implicated via orthology, IEA based on RASGRP2 (Hsa)

Disease: platelet-type bleeding disorder 18
A blood platelet disease characterized by autosomal recessive inheritance of mucocutaneous bleeding, prolonged and severe epistaxis, hematomas and bleeding after tooth extraction that has material basis in homozygous mutation in the RASGRP2 gene on chromosome 11q13.
Identifier: DOID:0111051
Synonyms: BDPLT18; bleeding disorder due to calcium- and DAG-regulated guanine exchange factor-1 deficiency; bleeding disorder due to CalDAG-GEFI deficiency; RASGRP2-related condition
Parent terms: is a autosomal recessive disease; is a blood platelet disease; is a Inherited Blood Coagulation Disease; is a Hemorrhage
